ZBTB7B (Homo sapiens): relations recorded in curated interaction databases

ZBTB7B interacts with AGRN (BioGRID) [PMID 29872149]; ASXL1 (BioGRID) [PMID 32683582]; BCL6 (IntAct/BioGRID) [PMID 25416956]; BCL6B (IntAct/BioGRID) [PMID 32296183]; BZW1 (BioGRID) [PMID 35831314]; CCNL2 (IntAct/BioGRID) [PMID 32296183]; CDK2AP1 (IntAct/BioGRID) [PMID 26496610]; CEBPZ (BioGRID) [PMID 20810990]; CRBN (BioGRID) [PMID 30385546]; EP300 (BioGRID) [PMID 20810990]; ESR1 (IntAct/BioGRID) [PMID 31527615]; ESR2 (BioGRID) [PMID 29509190]; FAM90A1 (IntAct/BioGRID) [PMID 32296183]; GRAP2 (IntAct/BioGRID/HPRD) [PMID 16189514]; GRB2 (IntAct/BioGRID) [PMID 25416956]; H4C1 (BioGRID) [PMID 30804502]; H4C11 (BioGRID) [PMID 30804502]; H4C12 (BioGRID) [PMID 30804502]; H4C13 (BioGRID) [PMID 30804502]; H4C14 (BioGRID) [PMID 30804502]; H4C15 (BioGRID) [PMID 30804502]; H4C16 (BioGRID) [PMID 30804502]; H4C2 (BioGRID) [PMID 30804502]; H4C3 (BioGRID) [PMID 30804502]; H4C4 (BioGRID) [PMID 30804502].
ZBTB7B interacts with H4C5 (BioGRID) [PMID 30804502]; H4C6 (BioGRID) [PMID 30804502]; H4C8 (BioGRID) [PMID 30804502]; H4C9 (BioGRID) [PMID 30804502]; HDAC10 (BioGRID) [PMID 22730529]; HDAC3 (BioGRID) [PMID 22730529]; HDAC4 (BioGRID) [PMID 22730529]; HDAC5 (BioGRID) [PMID 22730529]; HNRNPH1 (BioGRID) [PMID 26760575]; HSPH1 (BioGRID) [PMID 20810990]; IL31 (IntAct) [PMID 33179750]; IMP4 (IntAct/BioGRID) [PMID 21516116, 25416956, 32296183]; KAT5 (BioGRID) [PMID 23609452]; KPNA2 (BioGRID) [PMID 21988832]; MORF4L2 (IntAct/BioGRID) [PMID 25416956]; MYBBP1A (BioGRID) [PMID 20810990]; NCK2 (IntAct/BioGRID) [PMID 25416956, 32296183]; NDN (IntAct/BioGRID) [PMID 24722188, 26871637]; OSTF1 (BioGRID) [PMID 32296183]; P4HA3 (IntAct/BioGRID) [PMID 28514442, 32296183, 33961781]; PIN1 (IntAct/BioGRID) [PMID 25416956]; PRMT1 (BioGRID) [PMID 35831314]; PRPF8 (BioGRID) [PMID 20810990]; PSMA5 (BioGRID) [PMID 34831298]; RBBP7 (BioGRID) [PMID 35831314].
ZBTB7B interacts with RELA (BioGRID) [PMID 22139845, 30017585]; RNF2 (BioGRID) [PMID 24457600]; RPL9 (IntAct/BioGRID) [PMID 25416956]; RPL9P7 (IntAct/BioGRID) [PMID 25416956]; RPL9P8 (IntAct/BioGRID) [PMID 25416956]; SH3KBP1 (IntAct/BioGRID) [PMID 25416956, 32296183]; SH3YL1 (IntAct/BioGRID) [PMID 25416956]; SORBS3 (IntAct/BioGRID) [PMID 25416956]; SP1 (BioGRID) [PMID 17698844]; SP3 (BioGRID) [PMID 17698844]; SYTL4 (IntAct/BioGRID) [PMID 25416956]; TFAP4 (BioGRID) [PMID 19505873]; TRIM25 (BioGRID) [PMID 29117863]; TRIP10 (IntAct/BioGRID) [PMID 32296183]; UBTFL1 (IntAct/BioGRID) [PMID 32296183]; VIRMA (BioGRID) [PMID 29507755]; ZBTB42 (IntAct/BioGRID) [PMID 32296183]; ZBTB5 (IntAct/BioGRID) [PMID 25416956, 32296183]; ZBTB7A (BioGRID) [PMID 26446488]; ZBTB7C (BioGRID) [PMID 33961781]; ZNF277 (IntAct/BioGRID) [PMID 20211142]; ZSCAN5B (IntAct/BioGRID) [PMID 32296183].